Gene list: inner ear receptor stereocilium organization (GO:0060122)
Species: Danio rerio
Database: FishEnrichr library GO Biological Process 2018
Set type: genes annotated to a Gene Ontology biological process

Genes (14):
cdh2, cdh23, cobl, emx2, foxj1b, ift88, myo7aa, pacsin1b, pdzd7a, pdzd7b, tomt, ush1c, whrna, whrnb
